ZAP-70 deficiency
Homo sapiens, Enrichr library Rare Diseases AutoRIF Gene Lists

Set type: genes associated with a disease
Resource: https://amp.pharm.mssm.edu/geneshot/

Genes (155):
ACP1, ADA, AIRE, ALK, ANXA1, APC, APOE, ARHGEF1, BAD, BAX, BCL10, BCL2L11, BCR, BLK, BTK, C2, C3, C5, CA2, CASP3, CBL, CCL21, CCR6, CCR7, CD14,
CD19, CD2, CD244, CD28, CD38, CD3E, CD4, CD40, CD44, CD46, CD5, CD68, CD69, CD74, CD79A, CD79B, CDC37, CDC42, CEACAM3, CEACAM5, CRK, CRKL, CSF3R, CSK, CXCL12,
CXCL13, CXCR2, CXCR4, DCK, DFFB, DOCK8, FADD, FAS, FASLG, FGR, FOXP3, FYB1, FYN, GP2, GPAM, GPI, GRAP2, GRB2, HCK, HCST, HFE, HLA-A, HLA-E, HLA-G, HP,
ICAM1, ICAM3, IKBKB, IL10, IL17C, IL2, IL21R, IL2RG, ITGA4, ITK, JAK3, KIT, KLRK1, LAT, LCK, LGALS1, LTB, LYN, MAP3K8, MAPK8, MIF, MIP, MOG, MPG, MTOR,
MYD88, NCF1, NCR1, NFATC2, NFKBIA, NLRP3, NOD2, OSCAR, OTUD7B, PIP, PIR, PREB, PRKCQ, PRKDC, PTEN, PTGS2, PTPN2, PTPN6, RAC1, RAG1, RAG2, RAPGEF1, RB1, RHO, RHOH,
RNF41, SAP130, SERPING1, SH2D1A, SH3BP2, SHARPIN, SHC1, SHC3, SIN3A, SLA, SRC, STAR, STRADA, SYK, TAP1, TAP2, TEC, TG, TLR4, TMEM102, TNF, TRADD, TRAF2, TYK2, TYR,
TYROBP, VASP, VAV1, WIPF1, ZAP70
